myelodysplastic syndrome
Xenopus tropicalis, Alliance of Genome Resources disease annotations

A bone marrow cancer that is characterized by under production of white blood cells, red blood cells and platelets.

Identifier: DOID:0050908
Synonyms: dysmyelopoietic syndrome; dysmyelopoietic syndromes; hematopoetic myelodysplasia; hematopoetic myelodysplasias; MDS; myelodysplastic syndromes
Parent terms: is a syndrome; is a bone marrow cancer
Child terms with annotated genes: paroxysmal nocturnal hemoglobinuria (14); AMED syndrome (1); alpha-thalassemia myelodysplasia syndrome (1); Refractory Anemia (12)
Evidence codes: IEA electronic annotation

Associated genes (86):
- mhc1-uba2.2 (major histocompatibility complex, class 1, UB alpha chain, subfamily 2, member 2): implicated via orthology, IEA based on HFE (Hsa)
- npm1 (nucleophosmin (nucleolar phosphoprotein B23, numatrin)): implicated via orthology, IEA based on Npm1 (Mmu)
- LOC116412125 (rap1 GTPase-activating protein 2-like): marker via orthology, IEA based on RAP1GAP (Hsa)
- cd40 (CD40 molecule, TNF receptor superfamily member 5): marker via orthology, IEA based on CD40 (Hsa)
- tp53 (tumor protein p53): implicated via orthology, IEA based on TP53 (Hsa)
- mhc1-uba16 (major histocompatibility complex, class 1, UB alpha chain, subfamily 16, member 1): implicated via orthology, IEA based on HFE (Hsa)
- nqo1 (NAD(P)H dehydrogenase, quinone 1): implicated via orthology, IEA based on NQO1 (Hsa)
- sall4 (spalt-like transcription factor 4): implicated via orthology, IEA based on SALL4 (Hsa)
- cflar (CASP8 and FADD like apoptosis regulator): marker via orthology, IEA based on CFLAR (Hsa)
- gstt1 (glutathione S-transferase theta 1): implicated via orthology, IEA based on GSTT1 (Hsa)
- mhc1-uba15 (major histocompatibility complex, class 1, UB alpha chain, subfamily 15): implicated via orthology, IEA based on HFE (Hsa)
- mr1l (major histocompatibility complex, class I-related like): implicated via orthology, IEA based on HFE (Hsa)
- mhc1-uba7.3 (major histocompatibility complex, class 1, UB alpha chain, subfamily 7, member 3): implicated via orthology, IEA based on HFE (Hsa)
- gata1 (GATA binding protein 1): implicated via orthology, IEA based on Gata1 (Mmu) | marker via orthology, IEA based on GATA1 (Hsa)
- LOC116406860 (Fc receptor-like protein 3): implicated via orthology, IEA based on FCGR3A (Hsa)
- LOC101730710 (glutathione S-transferase P 1): implicated via orthology, IEA based on GSTP1 (Hsa)
- faslg (Fas ligand): marker via orthology, IEA based on FASLG (Hsa)
- zfpm2 (zinc finger protein, FOG family member 2): implicated via orthology, IEA based on ZFPM2 (Hsa)
- rps14 (ribosomal protein S14): implicated via orthology, IEA based on rps14 (Dre)
- atg7 (autophagy related 7): implicated via orthology, IEA based on Atg7 (Mmu)
- zrsr2 (zinc finger (CCCH type), RNA binding motif and serine/arginine rich 2): implicated via orthology, IEA based on ZRSR2 (Hsa)
- sf3b1 (splicing factor 3b subunit 1): implicated via orthology, IEA based on HSH155 (Sce), SF3B1 (Hsa), Sf3b1 (Mmu)
- mhc1-uba5 (major histocompatibility complex, class 1, UB alpha chain, subfamily 5): implicated via orthology, IEA based on HFE (Hsa)
- bap1 (BRCA1 associated deubiquitinase 1): implicated via orthology, IEA based on Bap1 (Mmu)
- srsf2 (serine/arginine-rich splicing factor 2): implicated via orthology, IEA based on SRSF2 (Hsa), Srsf2 (Mmu)
- mhc1-uba16.3 (major histocompatibility complex, class 1, UB alpha chain, subfamily 16, member 3): implicated via orthology, IEA based on HFE (Hsa)
- slc22a4 (solute carrier family 22 (organic cation/zwitterion transporter), member 4): marker via orthology, IEA based on SLC22A5 (Hsa)
- etv6 (ETS variant transcription factor 6): implicated via orthology, IEA based on ETV6 (Hsa)
- LOC100490728 (major histocompatibility complex class I-related gene protein-like): implicated via orthology, IEA based on HFE (Hsa)
- LOC105946938 (interleukin-1 beta-like): marker via orthology, IEA based on IL1B (Hsa)
- mhc1-uba13 (major histocompatibility complex, class 1, UB alpha chain, subfamily 13, member 1): implicated via orthology, IEA based on HFE (Hsa)
- tnf (tumor necrosis factor): marker via orthology, IEA based on TNF (Hsa)
- mhc1-uba4 (major histocompatibility complex, class 1, UB alpha chain, subfamily 4): implicated via orthology, IEA based on HFE (Hsa)
- mhc1-uda (major histocompatibility complex, class 1, UD alpha chain): implicated via orthology, IEA based on HFE (Hsa)
- mhc1-uba16.2 (major histocompatibility complex, class 1, UB alpha chain, subfamily 16 member 2): implicated via orthology, IEA based on HFE (Hsa)
- asxl1 (ASXL transcriptional regulator 1): implicated via orthology, IEA based on ASXL1 (Hsa), Asxl1 (Mmu); IEA based on ASXL1 (Hsa)
- xrcc1 (X-ray repair complementing defective repair in Chinese hamster cells 1): implicated via orthology, IEA based on XRCC1 (Hsa)
- azgp1 (provisional) (alpha-2-glycoprotein 1, zinc-binding (provisional)): implicated via orthology, IEA based on HFE (Hsa)
- tert (telomerase reverse transcriptase): marker via orthology, IEA based on TERT (Hsa)
- mdm2 (MDM2 proto-oncogene): implicated via orthology, IEA based on MDM2 (Hsa)
- mhc1-uba13.4 (major histocompatibility complex, class 1, UB alpha chain, subfamily 13, member 4): implicated via orthology, IEA based on HFE (Hsa)
- gfi1 (growth factor independent 1 transcription repressor): marker via orthology, IEA based on GFI1 (Hsa) | implicated via orthology, IEA based on gfi1aa (Dre)
- fas (Fas cell surface death receptor): marker via orthology, IEA based on FAS (Hsa)
- plcb1 (phospholipase C beta 1): marker via orthology, IEA based on PLCB1 (Hsa) | implicated via orthology, IEA based on PLCB1 (Hsa)
- nras (neuroblastoma RAS viral (v-ras) oncogene homolog): implicated via orthology, IEA based on NRAS (Hsa)
- mtrr (5-methyltetrahydrofolate-homocysteine methyltransferase reductase): implicated via orthology, IEA based on MTRR (Hsa)
- mhc1-uba7.4 (major histocompatibility complex, class 1, UB alpha chain, subfamily 7, member 4): implicated via orthology, IEA based on HFE (Hsa)
- gnb1 (guanine nucleotide binding protein (G protein), beta polypeptide 1): implicated via orthology, IEA based on GNB1 (Hsa)
- mhc1-uba1.2 (major histocompatibility complex, class 1, UB alpha chain, subfamily 1, member 2): implicated via orthology, IEA based on HFE (Hsa)
- LOC100490385 (glutathione S-transferase P 1): implicated via orthology, IEA based on GSTP1 (Hsa)
- ercc2 (excision repair cross-complementation group 2): implicated via orthology, IEA based on ERCC2 (Hsa)
- mhc1-uba7.6 (major histocompatibility complex, class 1, UB alpha chain, subfamily 7, member 6): implicated via orthology, IEA based on HFE (Hsa)
- mhc1-uca (major histocompatibility complex, class 1, UC alpha chain): implicated via orthology, IEA based on HFE (Hsa)
- idh1 (isocitrate dehydrogenase 1 (NADP+)): implicated via orthology, IEA based on IDH1 (Hsa)
- mhc1-uba14 (major histocompatibility complex, class 1, UB alpha chain, subfamily 14): implicated via orthology, IEA based on HFE (Hsa)
- mhc1-uba6 (major histocompatibility complex, class 1, UB alpha chain, subfamily 6, member 1): implicated via orthology, IEA based on HFE (Hsa)
- gata2 (GATA binding protein 2): marker via orthology, IEA based on GATA2 (Hsa) | implicated via orthology, IEA based on GATA2 (Hsa)
- LOC116406858 (high affinity immunoglobulin gamma Fc receptor I-like): implicated via orthology, IEA based on FCGR3A (Hsa)
- egr1 (early growth response 1): implicated via orthology, IEA based on Egr1 (Mmu)
- ezh2 (enhancer of zeste 2 polycomb repressive complex 2 subunit): implicated via orthology, IEA based on EZH2 (Hsa)
- mhc1-uba13.2 (major histocompatibility complex, class 1, UB alpha chain, subfamily 13, member 2): implicated via orthology, IEA based on HFE (Hsa)
- tet2 (tet methylcytosine dioxygenase 2): implicated via orthology, IEA based on TET2 (Hsa), tet2 (Dre); IEA based on TET2 (Hsa)
- gstm1 (glutathione S-transferase mu 1): implicated via orthology, IEA based on GSTM1 (Hsa)
- mhc1-uba7.2 (major histocompatibility complex, class 1, UB alpha chain, subfamily 7, member 2): implicated via orthology, IEA based on HFE (Hsa)
- mhc1-uaa (major histocompatibility complex, class I, UA alpha chain): implicated via orthology, IEA based on HFE (Hsa)
- mybl2 (MYB proto-oncogene like 2): implicated via orthology, IEA based on Mybl2 (Mmu)
- rap1gap (RAP1 GTPase activating protein): marker via orthology, IEA based on RAP1GAP (Hsa)
- polg (polymerase (DNA) gamma, catalytic subunit): implicated via orthology, IEA based on Polg (Mmu)
- itgb3 (integrin subunit beta 3): marker via orthology, IEA based on ITGB3 (Hsa)
- il1b (interleukin 1 beta): marker via orthology, IEA based on IL1B (Hsa)
- macroh2a1 (macroH2A.1 histone): implicated via orthology, IEA based on Macroh2a1 (Mmu)
- cdkn2b (cyclin-dependent kinase inhibitor 2B): implicated via orthology, IEA based on CDKN2A (Hsa); IEA based on CDKN2B (Hsa)
- srsf11 (serine/arginine-rich splicing factor 11): marker via orthology, IEA based on SRSF11 (Hsa)
- crebbp (CREB binding protein): implicated via orthology, IEA based on Crebbp (Mmu)
- prpf8 (pre-mRNA processing factor 8): implicated via orthology, IEA based on PRP8 (Sce)
- mhc1-uba13.3 (major histocompatibility complex, class 1, UB alpha chain, subfamily 13, member 3): implicated via orthology, IEA based on HFE (Hsa)
- dnmt3a (DNA (cytosine-5-)-methyltransferase 3 alpha): implicated via orthology, IEA based on DNMT3A (Hsa)
- slc22a5 (solute carrier family 22 member 5): marker via orthology, IEA based on SLC22A5 (Hsa)
- mhc1-uba12 (major histocompatibility complex, class 1, UB alpha chain, subfamily 12): implicated via orthology, IEA based on HFE (Hsa)
- bcl2l10 (BCL2 like 10): implicated via orthology, IEA based on BCL2L10 (Hsa)
- samd9l (sterile alpha motif domain containing 9-like): implicated via orthology, IEA based on Samd9l (Mmu)
- arpc1b (actin related protein 2/3 complex subunit 1B): implicated via orthology, IEA based on ARPC1B (Hsa)
- cdkn1b (cyclin-dependent kinase inhibitor 1B (p27, Kip1)): implicated via orthology, IEA based on CDKN1B (Hsa)
- ddx42 (DEAD-box helicase 42): marker via orthology, IEA based on DDX42 (Hsa)
- mhc1-uba7.5 (major histocompatibility complex, class 1, UB alpha chain, subfamily 7, member 5): implicated via orthology, IEA based on HFE (Hsa)
- csf3r (colony stimulating factor 3 receptor): implicated via orthology, IEA based on CSF3R (Hsa) | marker via orthology, IEA based on CSF3R (Hsa)

Further genes annotated to more specific terms (28):
- abcb7 (ATP binding cassette subfamily B member 7)
- adh5 (alcohol dehydrogenase 5 (class III), chi polypeptide)
- alas2 (5'-aminolevulinate synthase 2)
- atrx (ATRX chromatin remodeler)
- c3 (complement C3)
- c5 (complement C5)
- calr (calreticulin)
- cxcr4 (C-X-C motif chemokine receptor 4)
- glrx5 (glutaredoxin 5)
- hscb (HscB mitochondrial iron-sulfur cluster co-chaperone)
- hspa9 (heat shock protein family A (Hsp70) member 9)
- lars2 (leucyl-tRNA synthetase 2)
- LOC100490752 (tRNA pseudouridine synthase A)
- LOC100491968 (complement C3)
- LOC100492134 (complement C3)
- LOC100492966 (A.superbus venom factor 1)
- LOC100497762 (complement C3)
- LOC100497914 (complement C3)
- LOC101734099 (complement C3)
- LOC108646250 (complement C3)
- mhc2-daa (major histocompatibility complex, class II, DA alpha)
- mhc2-dab (major histocompatibility complex, class II, DA beta)
- piga (phosphatidylinositol glycan anchor biosynthesis class A)
- pigt (phosphatidylinositol glycan anchor biosynthesis class T)
- slc25a38 (solute carrier family 25 member 38)
- tbxas1 (thromboxane A synthase 1)
- trnt1 (tRNA nucleotidyl transferase, CCA-adding, 1)
- yars2 (tyrosyl-tRNA synthetase 2)
